# negative regulation of protein localization to nucleus (GO:1900181)

Organism: Mus musculus
Source: miEAA, GO Annotations mature

microRNAs (1):
- mmu-miR-124-3p
